Relations of Homo sapiens ATP13A2 in MSigDB transcription factor motif sets, through Pathway Commons

ATP13A2 has its expression controlled by ETS2; ETV4; SP1; SPI1; STAT6; TCF3.